microRNA set: RGPD5
Species: Homo sapiens
Database: miEAA, NPInter mature

microRNAs (21):
hsa-miR-10b-3p, hsa-miR-126-3p, hsa-miR-1303, hsa-miR-186-3p, hsa-miR-205-3p, hsa-miR-30a-3p, hsa-miR-30b-3p, hsa-miR-30c-1-3p, hsa-miR-30d-3p, hsa-miR-30e-3p, hsa-miR-3200-3p, hsa-miR-329-3p, hsa-miR-362-3p, hsa-miR-411-3p, hsa-miR-424-3p, hsa-miR-4256, hsa-miR-556-3p, hsa-miR-579-3p, hsa-miR-603, hsa-miR-624-3p, hsa-miR-93-3p
